Organism: Mus musculus
Source: Alliance of Genome Resources disease annotations
Evidence codes: IEA electronic annotation; TAS traceable author statement

Associated genes (1):
- Pjvk (pejvakin): implicated, TAS (Pjvk<em1Chchw>) PMID:32917362; TAS (Pjvk<tm1Ugds>) PMID:16804542 | implicated via orthology, IEA based on PJVK (Hsa)

Disease: autosomal recessive nonsyndromic deafness 59
An autosomal recessive nonsyndromic deafness that is characterized by prelingual onset with severe to profound, stable hearing loss and has material basis in mutation in the DFNB59 gene on chromosome 2q31.
Identifier: DOID:0110511
Synonyms: autosomal recessive deafness 59; AUTOSOMAL RECESSIVE NONSYNDROMIC HEARING LOSS 59; DFNB59; PJVK-RELATED DISORDER
Parent terms: is a autosomal recessive nonsyndromic deafness
